# BL8216 (PHRF1)

Organism: Homo sapiens
Source: Harmonizome dataset NURSA Protein Complexes
Set type: protein complex
Association: protein-protein complex associations by identification of protein in complex recovered using IP-MS
Measurement: protein complex by immuno-precipitation followed by mass spectrometry

Genes (102):
- DNAH2 (dynein axonemal heavy chain 2)
- RPL13 (ribosomal protein L13)
- NUCLEOLIN (nucleolin multifunctional protein)
- AP3M1 (adaptor related protein complex 3 subunit mu 1)
- NPM1 (nucleophosmin 1)
- PFKP (phosphofructokinase, platelet)
- HNRNPH1 (heterogeneous nuclear ribonucleoprotein H1)
- TUBGCP4 (tubulin gamma complex component 4)
- RPS8 (ribosomal protein S8)
- TJP2 (tight junction protein 2)
- TUBB3 (tubulin beta 3 class III)
- TUBA1C (tubulin alpha 1c)
- RPL24 (ribosomal protein L24)
- CCDC88C (coiled-coil and HOOK domain protein 88C)
- TRIM28 (tripartite motif containing 28)
- MYH9 (myosin heavy chain 9)
- SCAF4 (SR-related CTD associated factor 4)
- HSPA1B (heat shock protein family A (Hsp70) member 1B)
- HDAC1 (histone deacetylase 1)
- ACTG1 (actin gamma 1)
- TUBA3E (tubulin alpha 3e)
- AP3B2 (adaptor related protein complex 3 subunit beta 2)
- TUBG1 (tubulin gamma 1)
- SEPTIN2 (septin 2)
- TUBG2 (tubulin gamma 2)
- HSP90AA1 (heat shock protein 90 alpha family class A member 1)
- RPS3A (ribosomal protein S3A)
- RAI1 (retinoic acid induced 1)
- LMNA (lamin A/C)
- EEF1A1 (eukaryotic translation elongation factor 1 alpha 1)
- RPS3 (ribosomal protein S3)
- DLAT (dihydrolipoamide S-acetyltransferase)
- TUBB2A (tubulin beta 2A class IIa)
- FHL3 (four and a half LIM domains 3)
- EPRS1 (glutamyl-prolyl-tRNA synthetase 1)
- GAPDH (glyceraldehyde-3-phosphate dehydrogenase)
- CUX1 (cut like homeobox 1)
- TUBGCP3 (tubulin gamma complex component 3)
- NEDD1 (NEDD1 gamma-tubulin ring complex targeting factor)
- AP3B1 (adaptor related protein complex 3 subunit beta 1)
- TJP1 (tight junction protein 1)
- DDX39A (DExD-box helicase 39A)
- PARP1 (poly(ADP-ribose) polymerase 1)
- TJAP1 (tight junction associated protein 1)
- TUBB4B (tubulin beta 4B class IVb)
- PUF60 (poly(U) binding splicing factor 60)
- HSPA2 (heat shock protein family A (Hsp70) member 2)
- HSPA1L (heat shock protein family A (Hsp70) member 1 like)
- CPSF6 (cleavage and polyadenylation specific factor 6)
- PFKL (phosphofructokinase, liver type)
- SEPTIN9 (septin 9)
- EIF3F (eukaryotic translation initiation factor 3 subunit F)
- UBA52 (ubiquitin A-52 residue ribosomal protein fusion product 1)
- KDM1A (lysine demethylase 1A)
- MTCL1 (microtubule crosslinking factor 1)
- TUBGCP2 (tubulin gamma complex component 2)
- SEC16A (SEC16 homolog A, endoplasmic reticulum export factor)
- CTNND1 (catenin delta 1)
- TJP3 (tight junction protein 3)
- IQGAP1 (IQ motif containing GTPase activating protein 1)
- MTCL2 (microtubule crosslinking factor 2)
- EIF3B (eukaryotic translation initiation factor 3 subunit B)
- EIF3C (eukaryotic translation initiation factor 3 subunit C)
- IRF2BPL (interferon regulatory factor 2 binding protein like)
- EIF3M (eukaryotic translation initiation factor 3 subunit M)
- MTCL3 (MTCL family member 3)
- MARS1 (methionyl-tRNA synthetase 1)
- GCN1 (GCN1 activator of EIF2AK4)
- OCRL (OCRL inositol polyphosphate-5-phosphatase)
- PHRF1 (PHD and ring finger domains 1)
- EIF3E (eukaryotic translation initiation factor 3 subunit E)
- PTBP1 (polypyrimidine tract binding protein 1)
- HSPA6 (heat shock protein family A (Hsp70) member 6)
- GTF2I (general transcription factor IIi)
- TUBGCP6 (tubulin gamma complex component 6)
- TUBGCP5 (tubulin gamma complex component 5)
- EIF3L (eukaryotic translation initiation factor 3 subunit L)
- RBBP7 (RB binding protein 7, chromatin remodeling factor)
- DCD (dermcidin)
- EEF1A2 (eukaryotic translation elongation factor 1 alpha 2)
- ACTG2 (actin gamma 2, smooth muscle)
- IRF2BP2 (interferon regulatory factor 2 binding protein 2)
- EIF3I (eukaryotic translation initiation factor 3 subunit I)
- TUBB6 (tubulin beta 6 class V)
- IRF2BP1 (interferon regulatory factor 2 binding protein 1)
- HSPA5 (heat shock protein family A (Hsp70) member 5)
- HSPB1 (heat shock protein family B (small) member 1)
- OSBPL6 (oxysterol binding protein like 6)
- RPL8 (ribosomal protein L8)
- CFAP47 (cilia and flagella associated protein 47)
- MYG1 (MYG1 exonuclease)
- HSPA8 (heat shock protein family A (Hsp70) member 8)
- SAXO1 (stabilizer of axonemal microtubules 1)
- HNRNPU (heterogeneous nuclear ribonucleoprotein U)
- TUBB7P (tubulin beta 7 pseudogene)
- EIF3A (eukaryotic translation initiation factor 3 subunit A)
- RABL6 (RAB, member RAS oncogene family like 6)
- MYH11 (myosin heavy chain 11)
- TUBB (tubulin beta class I)
- IARS1 (isoleucyl-tRNA synthetase 1)
- HSP90AB1 (heat shock protein 90 alpha family class B member 1)
- CAPZB (capping actin protein of muscle Z-line subunit beta)
